Gene set: PMC5762897-41598 2017 18610 MOESM5 ESM.xlsx-SUM159 Migratory Versus CSC-Up-Regulated Overlap Migratory And 44 24
Species: Homo sapiens
Database: Enrichr library Rummagene signatures
Study: PMC5762897
Set type: gene sets mined from supplementary tables of open-access papers
Resource: https://rummagene.com/

Labelled up (30):
CCN2, CDH18, CLDN14, CNTNAP2, DGKI, EPHA3, FBN1, FOXP1, FRMD6, GALNT10, HHIP, IGF2BP3, ITGB3, LAMA2, LTBP1, NAV3, NFATC2, NRG1, PGM2L1, PRR5L, RNF150, SCG5, SCN9A, SORBS2, SPOCD1,
SYT1, TCF4, TLL1, TRPM3, ZNF365
